# glycogenin glucosyltransferase activity

Organism: Bos taurus
Source: Gene Ontology annotations
Aspect: molecular function
Evidence codes: IBA biological aspect of ancestor; IEA electronic annotation

Catalysis of the reaction: UDP-glucose + glycogenin = UDP + glucosylglycogenin. This first reaction is a self glucosylation. Further UDP-glucose goups are added to the [1,4-alpha-D-glucosyl](n) group of glycogenin until a length of about 5-13 residues.

Genes annotated directly (2):
- GYG1 (glycogenin 1): enables, IEA
- GYG2 (glycogenin 2): enables, IEA; IBA

Identifier: GO:0008466
Synonyms: 1,4alpha-glucan-protein synthase (UDP-forming) activity; alpha-1,4-glucan-protein synthase (UDP-forming) activity
Parent terms: is a UDP-glucosyltransferase activity
